Organism: Homo sapiens
Source: Human Phenotype Ontology gene annotations

Genes with this phenotype in their diseases (15):
- ARHGAP19 (Rho GTPase activating protein 19): Charcot-Marie-Tooth disease type 2KK (OMIM:621466, 2/2)
- CADM3 (cell adhesion molecule 3): Charcot-Marie-Tooth disease, axonal, type 2FF (OMIM:619519, 2/4)
- CAV3 (caveolin 3): Distal myopathy, Tateyama type (ORPHA:488650, frequent)
- DYSF (dysferlin): Distal myopathy with anterior tibial onset (ORPHA:178400, occasional)
- FBXO38 (F-box protein 38): neuronopathy, distal hereditary motor, type 2D (OMIM:615575)
- HINT1 (histidine triad nucleotide binding protein 1): Autosomal recessive axonal neuropathy with neuromyotonia (ORPHA:324442, occasional)
- HNRNPA1 (heterogeneous nuclear ribonucleoprotein A1): HNRNPA1-related adult-onset distal myopathy (ORPHA:399086, frequent)
- KLHL9 (kelch like family member 9): KLHL9-related early-onset distal myopathy (ORPHA:399081, very frequent)
- LDB3 (LIM domain binding 3): Late-onset distal myopathy, Markesbery-Griggs type (ORPHA:98912, occasional)
- MB (myoglobin): myopathy, sarcoplasmic body (OMIM:620286, 13/14)
- MPV17 (mitochondrial inner membrane protein MPV17): mitochondrial DNA depletion syndrome 6 (hepatocerebral type) (OMIM:256810, 1/1)
- NEB (nebulin): Autosomal recessive distal nebulin myopathy (ORPHA:399103, frequent)
- SIGMAR1 (sigma receptor chaperone 1): amyotrophic lateral sclerosis type 16 (OMIM:614373, 6/6)
- STIM1 (stromal interaction molecule 1): myopathy, tubular aggregate, 1 (OMIM:160565)
- VCP (valosin containing protein): Adult-onset distal myopathy due to VCP mutation (ORPHA:329478, frequent); Charcot-Marie-Tooth disease type 2Y (OMIM:616687, 4/5)

Phenotype: Weakness of the intrinsic hand muscles
Identifier: HP:0009005
Parent terms: is a Abnormality of the musculature of the hand
